# ocellus pigment granule

Organism: Drosophila melanogaster
Source: FlyBase phenotype annotations (phenotypic class, or the anatomical structure affected)

Pigment granule of the photoreceptor cell of the adult ocellus. Pigment granules are found distally around the rim of the ocellus, and proximally down from the level of the nucleus. They are composed of ommatins (brown color pigments) which do not migrate in response to light.

Genes whose perturbation gives this phenotype (6):
- kar (karmoisin): kar<1> PMID:1909678
- oc (ocelliless): oc<1> PMID:9520436
- po (pale ocelli): po<1> PMID:1909678
- rs (rose): rs<66j>
- v (vermilion): v<36f> PMID:1909678
- w (white): w<68e>; w<1> PMID:16453549; w<68h>; 3 more

Identifier: FBbt:00004244
Parent terms: is a photoreceptor cell pigment granule; part of ocellar retinula cell
